Organism: Homo sapiens
Source: ChEA3 tissue library, skin
Content: genes co-expressed with the factor in samples of this tissue

Co-expressed genes (300):
CDY1, CTD-2555K7.3, RP11-189G24.2, IGHVIII-38-1, OR2J2, FGF3, KIR3DL3, NMS, BAGE5, OR1D4, IQCF4P, OR5AP2, OR51B4, CELA3A, LL22NC03-84E4.13, C20orf173, OR56A4, CDY2A, UMOD, PRKACG, OR6Y1, CIB3, GPR32P1, OR1D2, RP11-552J9.13,
RNASEH1P1, RP11-567B20.2, RP11-441G8.1, RP1-300I2.3, PRAMEF10, ABHD17AP7, GP9, PRAMEF35P, RP11-97I14.1, SSX19P, RBMY1A1, TSPY11P, RP1-298M8.1, AC006335.6, RP11-432M8.4, AC008746.9, MRPS31P1, RP11-812E19.12, TKTL2, RP11-432M8.21, RP11-73B2.3, REG4, IGKV2D-14, OR3B1P, RP11-499P1.1,
CTB-60E11.11, OR10G6, OR7E93P, NPAP1P7, PHKA1P1, LL22NC03-23C6.15, ABHD17AP8, GPR152, DUX4L16, CDY2B, CICP17, IL31, IFNWP9, OR4K7P, OR5T2, RHO, CH17-118O6.4, RP11-1315F8.2, RP11-960H2.1, MAS1LP2, IGHV3-76, BECN1P2, USP17L10, OR5AN2P, REG1A,
MESP1, RP1-202I21.3, RP11-146P2.1, SIGLEC28P, ANKRD60, RPS29P26, RP11-321E2.6, RP11-597A11.3, RP11-192B18.1, VN1R32P, CDY7P, CCDC87, RFPL4A, KRT125P, PRG3, OR13Z1P, ZNRF2P2, CH507-9B2.2, AF146191.8, SLC29A4P2, REG3A, ATP5F1AP4, HBBP1, TSPY12P, PRSS3P3,
OR2T7, MEF2AP1, OR10G4, CT45A7, CACNG2, IGHVII-60-1, LL22NC03-30E12.11, RP3-406A7.1, IGKV2-23, MTCO2P32, OR52Y1P, PPP1R10P1, RP11-670N15.2, RP11-632K21.6, RP11-393N21.1, PGBD4P1, RP11-504E21.1, DUX4L52, OR5G1P, ASB10, RP11-399L7.3, RP11-775E10.1, USP9YP19, OR2A12, RP11-147B8.4,
RP11-432M8.3, ZNF847P, FKBP4P8, MTCO1P52, VN1R70P, RP11-8L8.1, OR10D5P, CH507-254M2.6, ARAFP1, RPL6P5, RP5-1025A1.2, FAM27E4, CICP24, NDUFA3P6, CELA1, IGHVIV-44-1, OR4A13P, OR1P1, C7orf33, SIGLECL1, RP11-747H12.1, CICP8, RP11-598O8.1, RP11-627K11.5, VENTXP7,
RP11-131M6.3, RP11-438O11.1, TUBA5P, RBMY2XP, RP11-429O2.1, RP11-529A4.12, TSPY13P, RP11-203M5.6, RP5-1014O16.1, OR8I1P, CTC-369M3.1, CLUHP1, RP5-1014O16.9, EVX1, MARK2P14, CLUHP5, OR2M5, PHB1P20, KRT18P16, MEP1AP4, SBK3, SPAG11A, RP11-688D15.2, GRPEL2P3, AC016696.1,
SLC25A20P1, RP11-88L20.1, RP1-13D10.2, AC005626.3, TNP2, RP11-81A1.8, TSPY1, FEM1AP4, WFDC9, RP11-294C11.7, TTTY25P, RPS12P10, CTA-369K23.1, RP4-630C24.1, COX6B1P2, NANOS2, UBQLN1P1, RP11-386M24.5, IGHD3-16, GPR139, KLF2P3, CTD-2358C21.2, OR5J1P, TBATA, SAGE4P,
AC136616.3, MC3R, RP13-177J6.4, RP11-1379J22.7, CDC14C, RP11-232A1.2, PROP1, ENPP7P9, AP005242.1, OPN1LW, RP11-14I2.2, IGHV1OR16-1, MTND4P2, RTP1, AC079325.6, RP11-548K12.5, TRPC6P1, MRPS16P2, CEACAM20, MTCO1P30, CTC-422A18.1, CTRB1, MOXD2P, RP1-253B10.2, CAPNS1P1,
FOXI2, TRPC7, OR10C1, CD177P1, MAGEB6, WASF1P1, FGF21, OR5B2, HNRNPDP2, AC017028.1, RP11-472G23.3, MROH5, AP000889.1, PABPC1P8, AC026369.1, RP11-419N10.5, IRF5P1, CACNG3, SRMP1, NBPF21P, TSPY8, NXPE2P1, RP11-432M8.5, CDK2AP2P2, PTBP1P,
TRBV15, CTC-260E6.7, YBX1P5, LCNL1, USP17L11, OR8D4, IMMP1LP3, GLDCP1, AC018865.5, ISM2, ATP6V1G1P2, RP3-369A17.2, MMP26, SALL1P1, MRPL57P6, OR2L9P, RETNLB, PRR23D2, HTR3C, SPANXN1, RP11-12A20.8, CYP11B2, ITIH1, SIX6, CTD-2267D19.7,
CA5AP1, BEND3P2, PRR23D1, OR13A1, IFNA16, ANHX, FAM74A3, OR8K2P, RP11-478C6.1, FAM90A24, PABPN1L, FAM90A14, ECM1P2, REG3G, GH1, CTD-2557P19.4, Z95704.3, IGKV1D-37, RP11-92C4.4, OPN4, HNRNPA3P5, ARF1P1, SLC22A6, CRIPTOP5, RP1-172H20.4

Transcription factor: BSX (brain specific homeobox)
